Gene list: external
Species: Homo sapiens
Database: Harmonizome dataset GeneRIF Biological Term Annotations
Set type: biological term
Association: gene-biological term associations from literature-supported statements describing functions of genes
Measurement: association by literature curation

Genes (129):
IL6 SLC25A4 POR MTNR1A KHDRBS1 CYP17A1 MT-ATP6 NPPB ZEB1 DAO KRT86 CTSL POLG2 S100A7 WNT1 S100A1 RELA BDKRB2 HCN1 ABCG2 CXCL8 SLC9A6 RHCE F2RL1 TWNK
SPI1 NR1I3 DEFA6 LCN1 MCL1 SLC2A1 FGF2 TK2 AR CRTC2 NOS2 CDKN1C AQP4 FGF3 CDK5 PI3 NECTIN1 GJB2 SLC6A1 MAPK3 KISS1R BTC SLC5A8 PHOX2A DTNA
KRAS ICAM1 KCNE2 EGFR CTCF APLN ELN CXCR4 SLC9A1 TFAM CFTR ITGAM ACTN2 CRTC3 SLC5A7 CYP19A1 KCNE1 GLRA1 MUC1 CXCL12 MYH2 FBH1 HGF CRTC1 VEGFA
CA9 LTF HDAC3 TNF RTN4 ESR1 STAG2 OPA1 ANXA1 SRD5A2 IL1RN SCNN1D SLC1A3 CD34 DUSP13B PCDH12 IL1B RHD WT1 KCNQ1 SHH HIF1A NGB MT-ATP8 AKT1
SNAI1 HMGA2 KCNH2 RNR2 ITGA2B HBE1 RHOA TSHR ITGB3 ATM DAOA RYR1 TGFB1 PDCD5 MMP9 POLG DEFA5 CCK MT-TI TNFRSF11A NELFE RRM2B MMP3 VDR CCND1
TLR3 CCN1 POLRMT SNCA
